microRNA set: negative regulation of TORC2 signaling (GO:1903940)
Species: Mus musculus
Database: miEAA, GO Annotations indirect mature

microRNAs (3):
mmu-miR-1192, mmu-miR-495-3p, mmu-miR-3065-5p
